Disease: trypanosomiasis
Species: Mus musculus
Database: Alliance of Genome Resources disease annotations
Description: A parasitic protozoa infectious disease that involves infection caused by parasitic protozoan of the genus Trypanosoma in animals and humans.
Identifier: DOID:10113
Synonyms: Trypanosomiases
Parent terms: is a parasitic protozoa infectious disease; is a Euglenozoa Infections
Child terms with annotated genes: sleeping sickness (5); Chagas disease (12)
Evidence codes: IEA electronic annotation

Associated genes (4):
- A2m (alpha-2-macroglobulin): marker via orthology, IEA based on A2m (Rno)
- Ada (adenosine deaminase): marker via orthology, IEA based on Ada (Rno)
- Bche (butyrylcholinesterase): marker via orthology, IEA based on Bche (Rno)
- Il4 (interleukin 4): marker via orthology, IEA based on Il4 (Rno)

Further genes annotated to more specific terms (17):
- Pigb (phosphatidylinositol glycan anchor biosynthesis, class B)
- Ifng (interferon gamma)
- H2-Eb1 (histocompatibility 2, class II antigen E beta)
- H2-Eb2 (histocompatibility 2, class II antigen E beta2)
- Pmch (pro-melanin-concentrating hormone)
- Vim (vimentin)
- Hspa4 (heat shock protein family A (Hsp70) member 4)
- Ccl3 (C-C motif chemokine ligand 3)
- Chrm2 (cholinergic receptor, muscarinic 2, cardiac)
- Ccl5 (C-C motif chemokine ligand 5)
- Soat1 (sterol O-acyltransferase 1)
- Nos2 (nitric oxide synthase 2, inducible)
- Hcrt (hypocretin)
- F2 (coagulation factor II)
- Prg2 (proteoglycan 2, bone marrow)
- Fos (Fos proto-oncogene, AP-1 transcription factor subunit)
- Ccl2 (C-C motif chemokine ligand 2)
